GOMF_PHOSPHATIDYLINOSITOL_BINDING
Homo sapiens, MSigDB 2026.2.Hs, GO molecular function

phosphatidylinositol binding

Exact source: GO:0035091

Members (115):
- FCHO2 (FCH and mu domain containing endocytic adaptor 2)
- EXOC8 (exocyst complex component 8)
- SNX15 (sorting nexin 15)
- SNX18 (sorting nexin 18)
- SNX29 (sorting nexin 29)
- SGK3 (serum/glucocorticoid regulated kinase family member 3)
- BCAS3 (BCAS3 microtubule associated cell migration factor)
- PARD3 (par-3 family cell polarity regulator)
- MYO1E (myosin IE)
- PITPNM1 (phosphatidylinositol transfer protein membrane associated 1)
- ZCCHC2 (zinc finger CCHC-type containing 2)
- KIF16B (kinesin family member 16B)
- ITPR3 (inositol 1,4,5-trisphosphate receptor type 3)
- C8orf44-SGK3 (C8orf44-SGK3 readthrough)
- ESYT1 (extended synaptotagmin 1)
- PLEKHF2 (pleckstrin homology and FYVE domain containing 2)
- ZCCHC14 (zinc finger CCHC-type containing 14)
- NCF1C (neutrophil cytosolic factor 1C (pseudogene))
- ESYT3 (extended synaptotagmin 3)
- PITPNM2 (phosphatidylinositol transfer protein membrane associated 2)
- NUMA1 (nuclear mitotic apparatus protein 1)
- TIPE3 (TNF alpha induced protein 8 like 3)
- SH3YL1 (SH3 and SYLF domain containing 1)
- SNX20 (sorting nexin 20)
- PXDC1 (PX domain containing 1)
- FES (FES proto-oncogene, tyrosine kinase)
- ARHGAP32 (Rho GTPase activating protein 32)
- GGA1 (golgi associated, gamma adaptin ear containing, ARF binding protein 1)
- GGA2 (golgi associated, gamma adaptin ear containing, ARF binding protein 2)
- RPS6KC1 (ribosomal protein S6 kinase C1)
- SNX30 (sorting nexin family member 30)
- APPL1 (adaptor protein, phosphotyrosine interacting with PH domain and leucine zipper 1)
- APPL2 (adaptor protein, phosphotyrosine interacting with PH domain and leucine zipper 2)
- PITPNC1 (phosphatidylinositol transfer protein cytoplasmic 1)
- NISCH (nischarin)
- SH3PXD2A (SH3 and PX domains 2A)
- HIP1 (huntingtin interacting protein 1)
- PHF12 (PHD finger protein 12)
- HS1BP3 (HCLS1 binding protein 3)
- SNX27 (sorting nexin 27)
- SNX8 (sorting nexin 8)
- PARD3B (par-3 family cell polarity regulator beta)
- TULP3 (TUB like protein 3)
- SNX19 (sorting nexin 19)
- ITPR2 (inositol 1,4,5-trisphosphate receptor type 2)
- SNX25 (sorting nexin 25)
- GRAMD2A (GRAM domain containing 2A)
- NCF4 (neutrophil cytosolic factor 4)
- SNX14 (sorting nexin 14)
- MREG (melanoregulin)
- SNX24 (sorting nexin 24)
- ITPR1 (inositol 1,4,5-trisphosphate receptor type 1)
- HGS (hepatocyte growth factor-regulated tyrosine kinase substrate)
- FUZ (fuzzy planar cell polarity protein)
- SNX9 (sorting nexin 9)
- BLTP2 (bridge-like lipid transfer protein family member 2)
- PLD1 (phospholipase D1)
- STAM (signal transducing adaptor molecule)
- PLEKHF1 (pleckstrin homology and FYVE domain containing 1)
- SNX3 (sorting nexin 3)
- PLD2 (phospholipase D2)
- MTM1 (myotubularin 1)
- SNX31 (sorting nexin 31)
- TOM1 (target of myb1 membrane trafficking protein)
- SNX21 (sorting nexin family member 21)
- SNX10 (sorting nexin 10)
- PXK (PX domain containing serine/threonine kinase like)
- SNX17 (sorting nexin 17)
- SLC9A3 (solute carrier family 9 member A3)
- PIK3C2B (phosphatidylinositol-4-phosphate 3-kinase catalytic subunit type 2 beta)
- C2CD2L (C2CD2 like)
- DOK7 (docking protein 7)
- RAG2 (recombination activating 2)
- PIK3C2G (phosphatidylinositol-4-phosphate 3-kinase catalytic subunit type 2 gamma)
- SEPTIN12 (septin 12)
- INTU (inturned planar cell polarity protein)
- TOM1L1 (target of myb1 like 1 membrane trafficking protein)
- PASK (PAS domain containing serine/threonine kinase)
- TLN1 (talin 1)
- SNX7 (sorting nexin 7)
- SNX5 (sorting nexin 5)
- PITPNB (phosphatidylinositol transfer protein beta)
- SNX1 (sorting nexin 1)
- NCF1B (neutrophil cytosolic factor 1B (pseudogene))
- STAM2 (signal transducing adaptor molecule 2)
- SH3PXD2B (SH3 and PX domains 2B)
- GRB7 (growth factor receptor bound protein 7)
- GGA3 (golgi associated, gamma adaptin ear containing, ARF binding protein 3)
- TRPV1 (transient receptor potential cation channel subfamily V member 1)
- WDPCP (WD repeat containing planar cell polarity effector)
- SNX33 (sorting nexin 33)
- SNX22 (sorting nexin 22)
- SFTPD (surfactant protein D)
- SNX32 (sorting nexin 32)
- SNX16 (sorting nexin 16)
- ESYT2 (extended synaptotagmin 2)
- TOM1L2 (target of myb1 like 2 membrane trafficking protein)
- NOXO1 (NADPH oxidase organizer 1)
- SNX2 (sorting nexin 2)
- MITD1 (microtubule interacting and trafficking domain containing 1)
- HIP1R (huntingtin interacting protein 1 related)
- ING2 (inhibitor of growth family member 2)
- SNX6 (sorting nexin 6)
- NCF1 (neutrophil cytosolic factor 1)
- SBF2 (SET binding factor 2)
- SNX12 (sorting nexin 12)
- MCF2L (MCF.2 cell line derived transforming sequence like)
- SNX11 (sorting nexin 11)
- MAPT (microtubule associated protein tau)
- CCDC88A (coiled-coil and HOOK domain protein 88A)
- ARHGAP33 (Rho GTPase activating protein 33)
- SNX13 (sorting nexin 13)
- PITPNA (phosphatidylinositol transfer protein alpha)
- SNX4 (sorting nexin 4)
- PIK3C2A (phosphatidylinositol-4-phosphate 3-kinase catalytic subunit type 2 alpha)
